Organism: Caenorhabditis elegans
Source: WormCat

Genes (10):
F49H6.5, lin-46, moc-1, moc-2, moc-3, moc-5, moc-6, mocs-1, nfs-1, nmrk-1

Category: Metabolism: molybdenum cofactor
